PMC7766727 F3
Homo sapiens, Enrichr library PFOCR Pathways 2023

Study: PMC7766727
Set type: genes read from a pathway figure of a published paper
Resource: https://pfocr.wikipathways.org/

Genes (11):
APC, BAD, BAX, FADD, FAS, LRP5, LRP6, PTEN, RHEB, TSC1, TSC2
